Factor: unc-3 (Transcription factor unc-3)
Species: Caenorhabditis elegans
Database: GTRD 18.06
Method: at least one ChIP-seq meta-cluster of the factor in the promoter, -1000 to +100 bp from the transcription start site

Bound genes (47):
rpl-15, spgt-1, Y116F11A.t1, F47G6.t1, K11H12.13, Y116F11A.8, K01G5.10, F32E10.10, sre-23, K11H3.t2, K11H3.11, idhg-1, T06C12.16, T03F7.8, Y43F8C.22, uncp-18, plrg-1, W03C9.9, K12H4.5, rpl-3, ears-2, R01H5.t1, ZK994.t2, F15G9.8, let-526,
ZK994.7, atx-2, M02F4.t1, F15G9.t1, ZK265.10, mlcd-1, ecps-1, K11H3.9, K11H12.12, Y116F11A.9, M02F4.t2, K12H4.6, R01H5.2, spe-48, K11H12.8, F15G9.t2, T03F7.14, mrps-28, mtcu-2, tasp-1, F47G6.6, Y32B12B.4
